Organism: Homo sapiens
Source: ChEA3 tissue library, circulatory
Content: genes co-expressed with the factor in samples of this tissue

Co-expressed genes (300):
STK32A ZNF17 RP11-108K3.5 DIRC3 FCF1P7 ZNF569 FAM133CP AC007679.4 NAA35 RNF43 ODR4 TMEM232 MMAA TMPRSS11A CLPS CDKL3 SH3GL3 AC074338.4 FOXE1 ILDR1 TMSB10P1 TGDS RP11-159F24.2 RP11-3K24.2 A1CF
RP11-141C7.5 C1GALT1P1 ZNF10 OR2T11 PEX2 FAM177A1 CTD-2509G16.1 NDUFB9P1 BARX1 RPL39P28 LAMTOR3P2 GS1-124K5.2 CTD-3092A11.1 HIGD1AP14 EMX1 KLF3P1 RP11-68I18.2 SSX5 AC004920.2 TMPRSS11CP CCL8 AC107982.4 GPR55 RPL13AP SDAD1P1
SUGT1P2 RPL35P6 RPL37P1 CTXND1 ITIH4 EIF4E2P2 CEACAM4 CYCSP1 OR4F13P SULT6B1 NDUFS5P3 ZNF735 TRAV5 CTD-2200P10.3 TMPOP1 OR10AA1P RP11-829H16.1 FCGR1CP TRAJ4 RP11-158I9.1 RP11-63A23.2 MTCO2P33 RP11-589N15.1 RP11-790I12.6 LAIR2
RP11-102M11.1 SMIM11P1 GARIN4 EFCAB14P1 MRPL40P1 RP11-704M14.2 AC007326.1 RPL37P10 FFAR1 TRAJ32 PTP4A1P5 RP11-618I10.3 DPPA5P1 RPS29P12 C19orf38 CCDC144CP RP3-477M7.5 RP11-190C22.1 H2BC2P HMGB3P18 RPSAP73 RP11-834C11.12 CYCSP28 GS1-115M3.4 CTD-2057J6.2
AC007389.2 RP11-164O23.5 RPL17P11 SETP7 RP11-622A1.1 TPSD1 KLF2P1 CTD-2353N24.1 HTR5BP ZNF721 MYBPC2 BAAT RP11-331H13.1 MARK2P4 ZAR1L FADS2B RP11-791G16.5 RP11-973N13.5 GOLGA8F CCDC191 AC108059.2 C1DP4 CTD-2309H9.4 CYCSP44 RP11-178C3.1
BBS4 AGGF1P6 CP CTD-2647E9.1 RP6-22P16.1 FRMD8P1 SYTL3 CTD-2006C1.13 FBXO16 RP11-347H15.3 SYCP2 RP11-640N20.9 AOC1 RP11-420K14.1 RPL31P9 HIGD1AP3 RP11-337A23.5 GPATCH11P1 HMGN2P9 EIF4A1P12 SMIM35 RP11-480N24.4 ZNF41 CYCSP43 GFI1
RPS26P43 RP11-366M4.17 AL049794.1 HMGN2P34 RP11-1217F2.1 CTC-398G3.1 LCA5L CYCSP30 SDR42E2 TRBJ2-1 SLC41A2 C1DP2 MRPS18CP4 RP11-402P6.6 NDUFB4P12 RPL21P24 RP11-156G14.6 RP11-561N12.2 FAT2 UBE2V1P3 AL132640.1 MIOX EIF1P1 AC007325.1 CTC-470C15.1
LGALS7B ZNF354C AGGF1P9 PCDHB15 MOB3C XTBD1P2 RP11-14K2.1 AC009362.2 MTCO3P8 TMEM114 CTD-2515C13.1 ZNF658 HELQ RPL39P33 ZDHHC11B RPL37P2 RP11-268I9.4 RPS15AP18 EIF3KP3 HCG4P11 TMEM131L OMA1 CRLF2 RP11-709A23.2 RP5-1174J21.1
AURKAP1 RP13-198D9.4 SKAP1 RP11-446P9.1 RPS19P1 NCF1B RPL31P7 RP11-820K3.3 SNRPEP5 RP11-174N3.4 FAM238A HIGD1AP12 ATP5MKP1 RP4-799P18.5 AL356053.1 CYB5AP4 DGKB TRIM23 RP13-444K19.1 NRN1L RP11-410C4.1 RP11-457M11.6 GOLGA8G TRAJ50 ASGR2
CFHR4 GZMA GPR19 POLR3GP1 NEURL1 TCHH CICP12 CPA3 RP11-741G21.1 FTH1P22 AL353662.1 TNIP3 CNBD2 ZNF582 RPL21P122 RPL23AP16 SPAG11B RP5-1118D24.2 VSNL1 RP11-1134I14.2 CTD-2299I21.1 HMGN2P24 RPS19P3 HMGB1P19 FAM178B
RASAL1 AC006042.8 RP1-273G13.2 BNIP3P1 SNTN RPL30P11 RPL23AP32 AC025750.5 RP5-882O7.1 TTLL10 SRRM1P3 RP11-271C24.3 TERB1 RPL31P12 RP11-15P13.1 HMGN2P30 IL2 RPL18AP15 AF241726.2 CST5 GPR42 RP11-240E2.2 KCNA1 RP11-699A7.1 RPL23AP38
ZUP1 NDUFB10P1 TRGV4 AC092651.1 ZSCAN12 C1DP3 CLNK SLC18A2 COX6B1P3 CYP21A2 RPS15AP1 FOXH1 SLC39A5 RPS17P14 WNT10B ZNF230 BP-2168N6.3 TICAM2 H3P36 MTND1P27 KLRC1 CTD-3066C23.1 GDF5-AS1 ARL6IP1P2 AC010980.2

Transcription factor: ZNF699 (zinc finger protein 699)
